Organism: Saccharomyces cerevisiae S288C
Source: Saccharomyces Genome Database phenotype annotations

Genes whose perturbation gives this phenotype (27):
- BIM1 (microtubule-binding protein BIM1): reduction of function, systematic mutation set PMID:34663920
- DBF2 (serine/threonine-protein kinase DBF2): reduction of function, systematic mutation set PMID:34663920
- ECM22 (Ecm22p): reduction of function, systematic mutation set PMID:34663920
- HMG2 (hydroxymethylglutaryl-CoA reductase (NADPH) HMG2): reduction of function, systematic mutation set PMID:34663920
- HOG1 (mitogen-activated protein kinase HOG1): reduction of function, systematic mutation set PMID:34663920
- KIN1 (serine/threonine protein kinase KIN1): reduction of function, systematic mutation set PMID:34663920
- LHP1 (tRNA maturation protein LHP1): reduction of function, systematic mutation set PMID:34663920
- MCK1 (serine/threonine/tyrosine protein kinase MCK1): reduction of function, systematic mutation set PMID:34663920
- MKK1 (mitogen-activated protein kinase kinase MKK1): reduction of function, systematic mutation set PMID:34663920
- NUP2 (nucleoporin NUP2): reduction of function, systematic mutation set PMID:34663920
- PHO23 (Pho23p): reduction of function, systematic mutation set PMID:34663920
- PIL1 (lipid-binding protein PIL1): reduction of function, systematic mutation set PMID:34663920
- PUN1 (Pun1p): null, classical genetics PMID:21223946
- RAD55 (putative DNA-dependent ATPase RAD55): reduction of function, systematic mutation set PMID:34663920
- RPA43 (DNA-directed RNA polymerase I subunit RPA43): reduction of function, systematic mutation set PMID:34663920
- RPC53 (DNA-directed RNA polymerase III subunit C53): reduction of function, systematic mutation set PMID:34663920
- RPC82 (DNA-directed RNA polymerase III subunit C82): reduction of function, systematic mutation set PMID:34663920
- RPD3 (histone deacetylase RPD3): reduction of function, systematic mutation set PMID:34663920
- RRT14 (Rrt14p): reduction of function, systematic mutation set PMID:34663920
- SAT4 (serine/threonine protein kinase SAT4): reduction of function, systematic mutation set PMID:34663920
- SKY1 (serine/threonine protein kinase SKY1): reduction of function, systematic mutation set PMID:34663920
- SLA1 (cytoskeletal protein-binding protein SLA1): reduction of function, systematic mutation set PMID:34663920
- SLT2 (mitogen-activated serine/threonine-protein kinase SLT2): reduction of function, systematic mutation set PMID:34663920
- SWI3 (Swi3p): reduction of function, systematic mutation set PMID:34663920
- TPK1 (cAMP-dependent protein kinase catalytic subunit TPK1): reduction of function, systematic mutation set PMID:34663920
- VMA2 (H(+)-transporting V1 sector ATPase subunit B): reduction of function, systematic mutation set PMID:34663920
- YPK1 (serine/threonine protein kinase YPK1): reduction of function, systematic mutation set PMID:34663920

Phenotype: metal resistance: decreased (nickel sulfate)
Parent terms: is a metal resistance: decreased
